cleft lip
Homo sapiens, Rat Genome Database disease ontology annotations

An orofacial cleft that is characterized by a congenital defect in the upper lip where the maxillary prominence fails to merge with the merged medial nasal prominences.

Identifier: DOID:9296
Synonyms: cheiloschisis; Cleft Lips; Cleft lip with or without cleft palate; complete unilateral cleft lip; Harelip; hare lip
Parent terms: is a orofacial cleft; is a Mouth Abnormalities; is a lip disease
Child terms with annotated genes: popliteal pterygium syndrome (3); Van der Woude syndrome (4); Rapp-Hodgkin syndrome (1); EEC syndrome (2); Peters plus syndrome (1); orofacial cleft 11 (1); ankyloblepharon-ectodermal defects-cleft lip/palate syndrome (1); uveal coloboma-cleft lip and palate-intellectual disability (1); cleft palate, cardiac defects, and intellectual disability (1); Larsen syndrome (3); Kapur-Toriello Syndrome (1); Cleft Lip with or without Cleft Palate, Nonsyndromic, 7 (2); BILATERAL CLEFT LIP (13); Cleft Lip with or without Cleft Palate, Nonsyndromic, 8 (1)
Evidence codes: EXP inferred from experiment; IAGP association of genotype and phenotype; ISO sequence orthology; ISS sequence or structural similarity

Genes annotated directly (56):
- BMP4 (bone morphogenetic protein 4): susceptibility, IAGP PMID:18771417; IAGP PMID:23227324
- SMCHD1 (structural maintenance of chromosomes flexible hinge domain containing 1): IAGP from ClinVar PMID:25741868
- TP63 (tumor protein p63): EXP from CTD PMID:16688749; IAGP from ClinVar PMID:10535733; IAGP from ClinVar PMID:16691622; 1 more
- OFD1 (OFD1 centriole and centriolar satellite protein): IAGP from ClinVar PMID:25741868
- GDF6 (growth differentiation factor 6): IAGP PMID:18716610
- IRF6 (interferon regulatory factor 6): EXP from CTD PMID:17041601; IAGP PMID:12219090; ISS from MouseDO
- CHD7 (chromodomain helicase DNA binding protein 7): IAGP from ClinVar; IAGP from ClinVar PMID:16400610; IAGP from ClinVar PMID:16763960; 1 more
- MSX1 (msh homeobox 1): IAGP PMID:12807959
- NOG (noggin): susceptibility, IAGP PMID:25339627; IAGP PMID:25704602
- MTHFS (methenyltetrahydrofolate synthetase): EXP from CTD PMID:21254359
- SRCAP (Snf2 related CREBBP activator protein): IAGP from ClinVar PMID:25741868
- FGF2 (fibroblast growth factor 2): EXP from CTD PMID:17963255
- HCFC1 (host cell factor C1): IAGP from ClinVar PMID:25741868
- CDH1 (cadherin 1): IAGP from ClinVar; IAGP from ClinVar PMID:25741868 | susceptibility, IAGP PMID:15831593
- MTHFD1 (methylenetetrahydrofolate dehydrogenase, cyclohydrolase and formyltetrahydrofolate synthetase 1): susceptibility, IAGP PMID:25129243
- FGF1 (fibroblast growth factor 1): IAGP PMID:24613087
- MTHFR (methylenetetrahydrofolate reductase): EXP from CTD PMID:16470725 | susceptibility, IAGP PMID:27387868
- SLC2A1 (solute carrier family 2 member 1): IAGP from ClinVar PMID:10980529
- SPRY2 (sprouty RTK signaling antagonist 2): EXP from CTD PMID:17576140
- ABCA4 (ATP binding cassette subfamily A member 4): EXP from CTD PMID:20436469
- ADAMTS20 (ADAM metallopeptidase with thrombospondin type 1 motif 20): ISO from OMIA PMID:13875838
- TYMS (thymidylate synthetase): EXP from CTD PMID:21254359
- SRD5A2 (steroid 5 alpha-reductase 2): IAGP from ClinVar PMID:1406794
- FGF10 (fibroblast growth factor 10): EXP from CTD PMID:17963255
- MYC (MYC proto-oncogene, bHLH transcription factor): EXP from CTD PMID:24859337
- FGF3 (fibroblast growth factor 3): EXP from CTD PMID:17963255
- RAC1 (Rac family small GTPase 1): IAGP from ClinVar PMID:25741868
- FGFR3 (fibroblast growth factor receptor 3): EXP from CTD PMID:17963255
- RAB3GAP2 (RAB3 GTPase activating non-catalytic protein subunit 2): IAGP from ClinVar PMID:25741868
- CECR2 (CECR2 histone acetyl-lysine reader): IAGP from ClinVar PMID:25741868
- SLC19A1 (solute carrier family 19 member 1): EXP from CTD PMID:21254359 | susceptibility, IAGP PMID:18797703
- SDC2 (syndecan 2): IAGP PMID:18716610
- TCN2 (transcobalamin 2): EXP from CTD PMID:16470748
- KIF7 (kinesin family member 7): IAGP PMID:26602496
- C2CD3 (C2 domain containing 3 centriole elongation regulator): IAGP from ClinVar PMID:25741868
- MTR (5-methyltetrahydrofolate-homocysteine methyltransferase): EXP from CTD PMID:21254359
- FGFR2 (fibroblast growth factor receptor 2): EXP from CTD PMID:17963255
- FGF9 (fibroblast growth factor 9): EXP from CTD PMID:17963255
- RUNX2 (RUNX family transcription factor 2): IAGP from ClinVar PMID:10545612
- PTCH1 (patched 1): EXP from CTD PMID:16405370
- FGF8 (fibroblast growth factor 8): EXP from CTD PMID:17963255
- MAFB (MAF bZIP transcription factor B): EXP from CTD PMID:20436469
- POMT1 (protein O-mannosyltransferase 1): IAGP PMID:18640039
- NECTIN1 (nectin cell adhesion molecule 1): IAGP PMID:10932188
- NOS3 (nitric oxide synthase 3): EXP from CTD PMID:21254359
- SPTAN1 (spectrin alpha, non-erythrocytic 1): IAGP from ClinVar PMID:25741868
- MTFMT (mitochondrial methionyl-tRNA formyltransferase): IAGP from ClinVar PMID:22499348
- TLK2 (tousled like kinase 2): IAGP from ClinVar PMID:25741868
- SUMO1 (small ubiquitin like modifier 1): EXP from CTD PMID:16990542
- MN1 (MN1 proto-oncogene, transcriptional regulator): IAGP from ClinVar PMID:25741868
- AFF3 (ALF transcription elongation factor 3): IAGP from ClinVar PMID:25741868
- ROR2 (ROR family WNT receptor 2): IAGP from ClinVar PMID:25741868
- FGFR1 (fibroblast growth factor receptor 1): EXP from CTD PMID:17963255; IAGP PMID:24613087; IAGP from ClinVar PMID:25741868
- FGF7 (fibroblast growth factor 7): EXP from CTD PMID:17963255
- MID1 (midline 1): IAGP from ClinVar PMID:17221865
- BHMT2 (betaine--homocysteine S-methyltransferase 2): EXP from CTD PMID:21254359

Genes annotated directly: IAGP from ClinVar (5):
PLEKHA5, ESRP2, PLEKHA7, NTN1, ARHGAP29

Shown not to apply (1):
- MTHFD1 : no association, IAGP PMID:18261183

Further genes annotated to more specific terms (22):
- B3GLCT (beta 3-glucosyltransferase)
- CACNA1C (calcium voltage-gated channel subunit alpha1 C)
- CACNA1E (calcium voltage-gated channel subunit alpha1 E)
- CFAP57 (cilia and flagella associated protein 57)
- CHST3 (carbohydrate sulfotransferase 3)
- CHUK (component of inhibitor of nuclear factor kappa B kinase complex)
- COL21A1 (collagen type XXI alpha 1 chain)
- CTNND1 (catenin delta 1)
- DDX3X (DEAD-box helicase 3 X-linked)
- FLNB (filamin B)
- GJA1 (gap junction protein alpha 1)
- GRHL3 (grainyhead like transcription factor 3)
- GRIN2B (glutamate ionotropic receptor NMDA type subunit 2B)
- GZF1 (GDNF inducible zinc finger protein 1)
- HOXC13 (homeobox C13)
- KMT2D (lysine methyltransferase 2D)
- MEIS2 (Meis homeobox 2)
- RIPK4 (receptor interacting serine/threonine kinase 4)
- TMCO1 (transmembrane and coiled-coil domains 1)
- TOX3 (TOX high mobility group box family member 3)
- YAP1 (Yes1 associated transcriptional regulator)
- ZFHX4 (zinc finger homeobox 4)
